Organism: Danio rerio
Source: Alliance of Genome Resources disease annotations
Evidence codes: IEA electronic annotation

Associated genes (1):
- zmp:0000000896 (zmp:0000000896): implicated via orthology, IEA based on CARD10 (Hsa)

Disease: immunodeficiency 89
A primary immunodeficiency disease that is characterized by adult onset of recurrent infections, allergies, microcytic anemia, and Crohn disease and that has material basis in homozygous mutation in the CARD10 gene on chromosome 22q13.
Identifier: DOID:0061059
Synonyms: IMD89; immunodeficiency 89 and autoimmunity
Parent terms: is a autosomal recessive disease; is a autoimmune disease; is a primary immunodeficiency disease
